Organism: Homo sapiens
Source: Enrichr library Descartes Cell Types and Tissue 2021
Set type: marker genes of a cell type
Resource: https://descartes.brotmanbaty.org/bbi/human-gene-expression-during-development/

Genes (59):
AP3B2, APOH, CACNA1A, CDK5R2, CHGA, COL4A3, CPNE7, CRYBA2, DEPP1, DNAJC12, DPEP1, FEV, FRMPD4, GAST, GC, GCG, GCK, GFRA3, GHRL, GHRLOS, HAP1, HDC, HS3ST4, HTR4, KCNH6,
KCNH7, LINC00261, LINC00907, LINGO1, MAOB, MBOAT4, MEGF11, MIR186, NEUROD1, NKX2-2, NPSR1-AS1, NUCB1-AS1, PAX6, PCSK1, PPY, PRR7-AS1, PTF1A, PTH2R, RBPJL, RFX4, RFX6, RGS4, RNU4-38P, ROS1, SEC11C,
SFRP4, SLC18A1, SLC38A11, SST, ST18, SYT13, TPH1, TTR, VWA5B2

Gene set: Neuroendocrine cells in Stomach
